Set: PMC3133356__F7
Species: Homo sapiens
Database: Harmonizome dataset PFOCR Pathway Figure Associations 2024
Description: Model showing the role for Bmi1 in the DNA damage response pathway (Pathway Figure Optical Character Recognition, )
Study: PMC3133356
Link: https://pfocr.wikipathways.org/figures/PMC3133356__F7.html
Set type: pathway
Association: protein-pathway associations extracted from figures in published literature
Measurement: association by literature curation

Genes (7):
ATM ATR BMI1 BRCA1 H2AX RNF8 SSB
